Gene list: stationary
Species: Homo sapiens
Database: Harmonizome dataset GeneRIF Biological Term Annotations
Set type: biological term
Association: gene-biological term associations from literature-supported statements describing functions of genes
Measurement: association by literature curation

Genes (23):
BHLHE23 CABP4 CACNA1F DGUOK GNAT1 GPR179 GRM6 IGFBP1 LMAN1 MMP14 MMP9 MRTFA NEFL NYX RHO SCARB1 SELPLG SLC24A1 SNCA TGFB1 TK2 TRPM1 VWF
